L-glutamine secretion
Macaca mulatta, Gene Ontology annotations

The controlled release of glutamine by a cell.

Identifier: GO:0010585
Synonyms: glutamine secretion
Parent terms: is a L-glutamine transport; is a secretion by cell
Aspect: biological process
Evidence codes: IEA electronic annotation

Genes annotated directly (1):
- SLC38A3 (solute carrier family 38 member 3): involved in, IEA
